Organism: Homo sapiens
Source: Probes & Drugs

Targets (6):
- APH1A (aph-1A gamma-secretase subunit): biochemical pActivity 5.08
- PSEN2 (presenilin 2): biochemical pActivity 5.08
- PSENEN (presenilin enhancer, gamma-secretase subunit): biochemical pActivity 5.08
- NCSTN (nicastrin): biochemical pActivity 5.08
- PSEN1 (presenilin 1): biochemical pActivity 5.08
- APH1B (aph-1B gamma-secretase subunit): biochemical pActivity 5.08

Compound: PD177998
